# protein targeting

Organism: Nakaseomyces glabratus CBS 138
Source: Gene Ontology annotations
Aspect: biological process
Evidence codes: IEA electronic annotation

The process of targeting specific proteins to particular regions of the cell, typically membrane-bounded subcellular organelles. Usually requires an organelle specific protein sequence motif.

Genes annotated directly (2):
- CAGL0K01067g: acts upstream of or within, IEA
- CAGL0M11104g: acts upstream of or within, IEA

Further genes annotated to more specific terms (16):
PEX5, CAGL0E06226g, PEX3, VPS27, PEX13, CAGL0A00781g, CAGL0G01430g, CAGL0H01265g, CAGL0F07051g, CAGL0L07150g, PEX7, PEX8, CAGL0K10076g, PEX6, CAGL0G08063g, RSP5

Identifier: GO:0006605
Parent terms: is a establishment of protein localization
Child terms with annotated genes: protein targeting to membrane (2); protein targeting to vacuole (8); protein targeting to peroxisome (6); protein targeting to ER (2)
